METHYL PARATHION
Homo sapiens, DSigDB

Evidence: PubChem bioassay activity

Targets (7):
- AHR (aryl hydrocarbon receptor): AhR Potency (uM) 34.3762 uM
- ALDH1A1 (aldehyde dehydrogenase 1 family member A1): Potency 19.9526 uM
- CYP3A4 (cytochrome P450 family 3 subfamily A member 4): Potency 3.9811 uM
- ESR1 (estrogen receptor 1): Potency 48.6071 uM
- TDP1 (tyrosyl-DNA phosphodiesterase 1): Potency 2.9093 uM; Potency 5.8048 uM
- THRB (thyroid hormone receptor beta): Potency 3.9811 uM; Potency 14.1254 uM; Potency 25.1189 uM; Potency 31.6228 uM
- VDR (vitamin D receptor): Potency 15.8489 uM
